Atrial septal defect-atrioventricular conduction defects syndrome ORPHA:1479
Homo sapiens, Enrichr library Orphanet Augmented 2021

Set type: genes associated with a disease
Resource: http://www.orphadata.org/

Genes (101):
ADAM11, ALX1, ALX4, ANKRD1, AURKA, BIRC5, C1QL1, C1QL4, CBX2, CCT3, CCT4, CCT7, CDC25A, CDC25C, CDC6, CDH2, CDK16, COL2A1, COL4A6, DEPDC1, DFFA, DLL3, DLX1, DLX2, DNAAF3,
DUSP9, EN2, ESX1, FAM131C, FBXO17, FKBP10, FOXC1, FOXD1, FOXD3, GATA4, GBX1, GBX2, GJA3, GJC1, GLI2, GPX8, GTSE1, HAND1, HAND2, HES7, HMGA2, HOXB9, HOXC13, HOXC9, HOXD11,
HOXD13, IGF2BP1, KIF18B, KIF20A, KIF7, KIRREL1, LHX1, LHX8, LIN28B, LIN9, MCIDAS, MIR1915HG, MSX1, MYL7, NKX2-5, NPPB, NRTN, NT5C3B, NTMT2, P3H4, PBK, PHB1, PIMREG, PITX2, PITX3,
PLAC1, PLK1, POPDC3, PRC1, PRDM13, PRKAA2, PRTG, QRFPR, RBM20, RBPMS2, SBK2, SCN5A, SPSB4, SUSD5, SYDE1, TBX20, TEAD4, TEDC2, TMEM74, TNNI3, TOMM40, TRIP13, TUBG1, UBE2C, VAX2,
ZIC2
